microRNA: gga-miR-1589
Species: Gallus gallus
Database: miRDB v6.0
Method: targets predicted by MirTarget, scored from 50 to 100; a score above 80 is most likely real

Predicted targets, score 80 to 90 (11):
- ADRA1B (adrenoceptor alpha 1B)
- PDS5A (PDS5 cohesin associated factor A)
- RHOU (ras homolog family member U)
- LRIG1 (leucine rich repeats and immunoglobulin like domains 1)
- FAR2 (fatty acyl-CoA reductase 2)
- HACD2 (3-hydroxyacyl-CoA dehydratase 2)
- ZBTB43 (zinc finger and BTB domain containing 43)
- SRSF10 (serine/arginine-rich splicing factor 10)
- MAP1LC3A (microtubule associated protein 1 light chain 3 alpha)
- GFRA1 (GDNF family receptor alpha 1)
- PLPPR1 (phospholipid phosphatase related 1)

Predicted targets, score 90 to 100 (3):
LHX2, PHF20L1, YPEL2

Transcript models since retired from RefSeq, score 80 or more (5):
XM_015295785 XM_004938067 XM_015297676 XM_015297810 XM_015295784
